Organism: Mus musculus
Source: Gene Ontology annotations
Aspect: biological process
Evidence codes: IDA direct assay; IEA electronic annotation; ISO sequence orthology

Genes annotated directly (4):
- Atp8b1 (ATPase, class I, type 8B, member 1): involved in, IDA PMID:20510206
- Scarb2 (scavenger receptor class B, member 2): involved in, IDA (has input phosphatidyl-L-serine) PMID:29199275
- Cdc50a (cell division cycle 50 P4-ATPase accessory subunit A): involved in, IEA; ISO
- Cdc50b (cell division cycle 50 P4-ATPase accessory subunit B): involved in, IEA; ISO

Further genes annotated to more specific terms (4):
Atp8a2 Atp11a Atp8a1 Atp11c

GO term: aminophospholipid transport
The directed movement of aminophospholipids into, out of or within a cell, or between cells, by means of some agent such as a transporter or pore. Aminophospholipids contain phosphoric acid as a mono- or diester and an amino (NH2) group.
Identifier: GO:0015917
Parent terms: is a phospholipid transport; is a nitrogen compound transport
Child terms with annotated genes: aminophospholipid translocation (7)
